# regulation of neutrophil apoptotic process

Organism: Rattus norvegicus
Source: Gene Ontology annotations
Aspect: biological process
Evidence codes: ISO sequence orthology

Any process that modulates the frequency, rate, or extent of neutrophil apoptotic process.

Genes annotated directly (1):
- Slc7a11 (solute carrier family 7 member 11): acts upstream of or within, ISO

Further genes annotated to more specific terms (9):
Anxa1, Cxcr2, Pik3cb, Pik3cd, Fcar, Cd44, Fcgr2b, Hcar2, Il18

Identifier: GO:0033029
Parent terms: is a regulation of immune system process; is a regulation of myeloid cell apoptotic process; is a regulation of leukocyte apoptotic process
Regulates: regulates neutrophil apoptotic process
Child terms with annotated genes: negative regulation of neutrophil apoptotic process (3); positive regulation of neutrophil apoptotic process (6)
